Set: HPX
Organism: Homo sapiens
Source: Harmonizome dataset MSigDB Cancer Gene Co-expression Modules
Set type: co-expressed gene
Association: gene-gene associations by co-expression of genes across collections of microarray samples
Measurement: gene expression by microarray or RNA-seq
hemopexin. This gene encodes a plasma glycoprotein that binds heme with high affinity. The encoded protein is an acute phase protein that transports heme from the plasma to the liver and may be involved in protecting cells from oxidative stress. [provided by RefSeq, Apr 2009] (NCBI Entrez Gene Database, 3263)
Link: http://www.broadinstitute.org/gsea/msigdb/cards/CAR_HPX

Genes (165):
AADAC, ABCC6, ACOX2, ADH1C, ADH6, AFM, AGT, AGXT, AHSG, AKR1D1, AKR7A3, ALB, ALDH1L1, ALDH4A1, ALDOB, AMBP, ANG, ANGPTL8, APCS, APOA1, APOA2, APOB, APOC1, APOC2, APOC3,
APOC4, APOF, APOH, AQP9, ARG1, ASGR1, ASGR2, ASL, ATF5, C2, C3, C4BPA, C4BPB, C6, C8A, C8B, C8G, C9, CDHR5, CDO1, CEBPA, CES1, CES2, CFB, CFH,
CFHR2, CFHR4, CIDEB, CPB2, CPN2, CPS1, CYP1A2, CYP27A1, CYP2A6, CYP2B6, CYP2C8, CYP2C9, CYP2D6, CYP2E1, CYP3A7, CYP4A11, CYP4F11, CYP4F12, CYP4F2, DCXR, DHODH, DPYS, ECHS1, F10, F12,
F2, F9, FAH, FETUB, FGA, FGB, FGG, FGL1, FMO3, FTCD, G6PC1, GAMT, GC, GJB1, GNMT, GSTM1, GSTM2, GSTZ1, HAAO, HABP2, HAMP, HGFAC, HMGCL, HMGCS2, HP,
HPD, HPN, HPR, HPX, HRG, HSD17B6, IGFALS, IGFBP1, ITIH1, ITIH3, ITIH4, KHK, LCAT, LECT2, LPA, MASP2, MAT1A, MBL2, NNMT, ORM1, ORM2, PAH, PCK1, PEMT, PIPOX,
PLG, PON1, PON3, PROC, PXMP2, RARRES2, RBP4, RDH16, RIDA, SAA4, SARDH, SDS, SERPINA4, SERPINA6, SERPINC1, SERPIND1, SERPINF2, SERPING1, SLC10A1, SLC22A1, SLC22A7, SLC27A2, SLC27A5, SLC38A3, SPP2,
SULT2A1, TAT, TDO2, TFR2, TKFC, TM4SF5, TMEM176A, TMEM176B, TMPRSS6, TST, UGT2B11, UPB1, VTN, ZG16, ZGPAT
